resistance to chemicals: decreased (oxaliplatin)
Saccharomyces cerevisiae S288C, Saccharomyces Genome Database phenotype annotations

Parent terms: is a resistance to chemicals: decreased

Genes whose perturbation gives this phenotype (27):
- GET2 (GET complex subunit GET2): null, homozygous diploid, competitive growth, growth for 5 generations PMID:16121259
- IMP21 (Imp21p): null, homozygous diploid, competitive growth, growth for 5 generations PMID:16121259
- POL32 (DNA polymerase delta subunit POL32): null, homozygous diploid, competitive growth, growth for 5 generations PMID:16121259
- PPH3 (phosphoprotein phosphatase PP4 catalytic subunit PPH3): null, homozygous diploid, competitive growth, growth for 5 generations PMID:16121259
- PSO2 (DNA cross-link repair protein PSO2): null, classical genetics PMID:15173006; null, homozygous diploid, competitive growth, growth for 5 generations PMID:16121259
- PSY1 (Dubious open reading frame; unlikely to encode a functional protein, based on available experimental and comparative sequence data; not conserved in closely related Saccharomyces species; 69% of ORF overlaps the uncharacterized ORF YKL075C): null, classical genetics PMID:15173006
- PSY2 (Psy2p): null, classical genetics PMID:15173006
- PSY3 (Psy3p): null, classical genetics PMID:15173006
- RAD1 (ssDNA endodeoxyribonuclease RAD1): null, homozygous diploid, competitive growth, growth for 5 generations PMID:16121259
- RAD10 (DNA repair protein RAD10): null, homozygous diploid, competitive growth, growth for 5 generations PMID:16121259
- RAD14 (DNA repair protein RAD14): null, homozygous diploid, competitive growth, growth for 5 generations PMID:16121259
- RAD18 (E3 ubiquitin-protein ligase RAD18): null, homozygous diploid, competitive growth, growth for 5 generations PMID:16121259
- RAD2 (ssDNA endodeoxyribonuclease RAD2): null, homozygous diploid, competitive growth, growth for 5 generations PMID:16121259
- RAD4 (Rad4p): null, homozygous diploid, competitive growth, growth for 5 generations PMID:16121259
- RAD5 (DNA helicase RAD5): null, homozygous diploid, competitive growth, growth for 5 generations PMID:16121259
- RAD51 (recombinase RAD51): null, homozygous diploid, competitive growth, growth for 5 generations PMID:16121259
- RAD54 (DNA-dependent ATPase RAD54): null, homozygous diploid, competitive growth, growth for 5 generations PMID:16121259
- RAD55 (putative DNA-dependent ATPase RAD55): null, homozygous diploid, competitive growth, growth for 5 generations PMID:16121259
- RAD57 (putative DNA-dependent ATPase RAD57): null, homozygous diploid, competitive growth, growth for 5 generations PMID:16121259
- REV1 (deoxycytidyl transferase): null, homozygous diploid, competitive growth, growth for 5 generations PMID:16121259
- REV3 (DNA-directed DNA polymerase): null, homozygous diploid, competitive growth, growth for 5 generations PMID:16121259
- RVS161 (amphiphysin-like protein RVS161): null, homozygous diploid, competitive growth, growth for 5 generations PMID:16121259
- SGS1 (ATP-dependent DNA helicase SGS1): null, homozygous diploid, competitive growth, growth for 5 generations PMID:16121259
- SRF1 (phospholipase D regulator): null, homozygous diploid, competitive growth, growth for 5 generations PMID:16121259
- SRS2 (DNA helicase SRS2): null, homozygous diploid, competitive growth, growth for 5 generations PMID:16121259
- VPS1 (dynamin-like GTPase VPS1): null, homozygous diploid, competitive growth, growth for 5 generations PMID:16121259
- VPS13 (membrane morphogenesis protein VPS13): null, homozygous diploid, competitive growth, growth for 5 generations PMID:16121259
